Organism: Rattus norvegicus
Source: Gene Ontology annotations
Aspect: biological process
Evidence codes: IBA biological aspect of ancestor; IDA direct assay; IEA electronic annotation; ISO sequence orthology

Genes annotated directly (1):
- Kars1: involved in, IDA PMID:6315704; IDA PMID:7082655; IDA PMID:7372681; IEA; 2 more

GO term: lysyl-tRNA aminoacylation
The process of coupling lysine to lysyl-tRNA, catalyzed by lysyl-tRNA synthetase. The lysyl-tRNA synthetase is a class-II synthetase. The activated amino acid is transferred to the 3'-OH group of a lysine-accetping tRNA.
Identifier: GO:0006430
Parent terms: is a tRNA aminoacylation for protein translation
